# QUINIDINE SULFATE

Organism: Homo sapiens
Source: Harmonizome dataset DGIdb Drug Targets 2026
Set type: drug
Association: protein-drug associations by data aggregation and curation
Measurement: association by data aggregation

Genes (10):
- SCN7A (sodium voltage-gated channel alpha subunit 7)
- SCN11A (sodium voltage-gated channel alpha subunit 11)
- SCN3A (sodium voltage-gated channel alpha subunit 3)
- SCN4A (sodium voltage-gated channel alpha subunit 4)
- SCN2A (sodium voltage-gated channel alpha subunit 2)
- SCN8A (sodium voltage-gated channel alpha subunit 8)
- SCN1A (sodium voltage-gated channel alpha subunit 1)
- SCN10A (sodium voltage-gated channel alpha subunit 10)
- SCN9A (sodium voltage-gated channel alpha subunit 9)
- SCN5A (sodium voltage-gated channel alpha subunit 5)

Link: https://dgidb.org/results?searchType=drug&searchTerms=QUINIDINE SULFATE
